Abnormality of alkaline phosphatase level
Homo sapiens, Human Phenotype Ontology gene annotations

An abnormality of alkaline phosphatase level.

Identifier: HP:0004379
Synonyms: Abnormality of alkaline phosphatase activity; Abnormality of ALP level
Parent terms: is a Abnormal circulating enzyme concentration or activity
Child terms with annotated genes: Elevated circulating alkaline phosphatase concentration (123); Decreased circulating alkaline phosphatase activity (10)

Genes with this phenotype in their diseases (1):
- HNF1B (HNF1 homeobox B): renal cysts and diabetes syndrome (OMIM:137920, 4/7)

Genes in whose patients this phenotype was looked for and not seen (10):
- ATP6V1B1 (ATPase H+ transporting V1 subunit B1): renal tubular acidosis, distal, 2, with progressive sensorineural hearing loss (OMIM:267300, 0/5)
- BGN (biglycan): X-linked spondyloepimetaphyseal dysplasia (OMIM:300106, 0/17)
- BNIP1 (BCL2 interacting protein 1): spondyloepiphyseal dysplasia, Holling type (OMIM:621345, 0/1)
- GNPNAT1 (glucosamine-phosphate N-acetyltransferase 1): rhizomelic dysplasia, Ain-Naz type (OMIM:619598, 0/1)
- HMGCR : muscular dystrophy, limb-girdle, autosomal recessive 28 (OMIM:620375, 0/5)
- PIGF (phosphatidylinositol glycan anchor biosynthesis class F): onychodystrophy, osteodystrophy, impaired intellectual development, and seizures syndrome (OMIM:619356, 0/2)
- PIGH (phosphatidylinositol glycan anchor biosynthesis class H): glycosylphosphatidylinositol biosynthesis defect 17 (OMIM:618010, 0/2)
- SLC13A1 (solute carrier family 13 member 1): hyposulfatemia with skeletal dysplasia (OMIM:621654, 0/1)
- TBXAS1 (thromboxane A synthase 1): ghosal hematodiaphyseal dysplasia (OMIM:231095, 0/5)
- TRPS1 (transcriptional repressor GATA binding 1): trichorhinophalangeal syndrome type I (OMIM:190350, 0/2)

Further genes annotated to more specific terms (132):
SLC34A3, HMGCR, BCR, HNF4A, VCP, SLC25A13, PANK2, PRKCSH, PLEKHM1, VDR, PIGB, NR1H4, ACVR1, CTNS, FAM20C, NPR3, CEBPE, TNPO3, ABCB4, TGFB2, SLC39A4, HNRNPA1, TCIRG1, APOA1, CALR,
PTH1R, ENPP1, ALPL, SEMA4D, ANKH, TEFM, USP53, MMEL1, RUNX1, KIF12, SPIB, CCDC47, TMEM38B, FAM20A, PGAP3, TET2, C18orf32, GATM, SEC63, LIPA, WDR83OS, DMP1, CYP3A4, PIGS, PIGO,
DCDC2, PIGY, CLCN7, HNRNPA2B1, TNFRSF11B, PIGA, F5, SLC34A1, ABCC6, ATP8B1, SOST, ESR1, PFN1, IL12A, PIGK, CYP2R1, COG6, PRIM1, VMA22, JAK2, TNFSF15, ABCB11, ASXL1, CYP7B1, LBR,
NPR2, SLC4A2, PKD2, IRF5, COG4, SIK3, SRSF2, PIGW, LRRK1, TFAM, SC5D, SLC2A2, TMEM67, CBL, TNFRSF11A, IFT56, IARS1, SERPINF1, PIGT, TP53, ABL1, PEX2, SLC37A4, ALG8, TRPV6,
PGAP2, PKHD1, TCF4, IL12RB1, MPV17, SLC51A, TREX1, ZNF687, BCS1L, CLDN16, AKR1D1, PHEX, ELMO2, MST1, PIGV, PSKH1, SGMS2, CHEK2, FKBP10, GPAA1, VMA12, PIGQ, RB1, CYP27B1, LRP5,
CSF3R, POU2AF1, RFC4, SQSTM1, PIGL, FGF23, GPR35
